Organism: Homo sapiens
Source: miEAA, NPInter mature

microRNAs (11):
hsa-miR-4429, hsa-miR-328-3p, hsa-miR-326, hsa-miR-320c, hsa-miR-3139, hsa-miR-28-3p, hsa-miR-324-3p, hsa-miR-320b, hsa-miR-320d, hsa-miR-22-3p, hsa-miR-330-3p

microRNA set: BREA2
